Organism: Mus musculus
Source: MSigDB 2026.2.Mm, Mammalian Phenotype Ontology

Members (9):
Doc2a, Gdpd3, Kcnq2, Kptn, Mast1, Slx1b, Spn, Taok2, Trim9

Gene set: MP_INCREASED_CORPUS_CALLOSUM_SIZE
larger thick bundle of nerve fibers comprising a commissural plate connecting the two cerebral hemispheres; it consists of contralateral axon projections that provides communications between the right and left cerebral hemispheres
Exact source: MP:0012443
